Organism: Schizosaccharomyces pombe
Source: PomBase single-locus phenotype annotations

Genes whose perturbation gives this phenotype (2):
- gdh2: gdh2delta (deletion, Enzyme assay data) PMID:28982178
- gln1 (glutamate-ammonia ligase Gln1): gln1-1 (unknown, Not assayed or wild type, Enzyme assay data) PMID:7773104

Phenotype: normal glutamate dehydrogenase (NADP+) activity
A molecular function phenotype in which the observed rate of glutamate dehydrogenase activity using NAPD+ as a cofactor is normal (i.e. indistinguishable from wild type).
Identifier: FYPO:0005474
Synonyms: normal NAD(P)H-dependent glutamate dehydrogenase activity; normal NADP-GDH activity
Parent terms: is a normal catalytic activity
